ARRDC4 (Homo sapiens): relations recorded in MSigDB transcription factor motif sets

ARRDC4 has its expression controlled by CEBPA; JUN; MAZ; MEIS1; MYC; RFX1; SP1; TP53.